microtubule sliding
Homo sapiens, Gene Ontology annotations

The movement of one microtubule along another microtubule.

Identifier: GO:0051012
Synonyms: microtubule translocation
Parent terms: is a microtubule-based movement
Aspect: biological process
Evidence codes: IEA electronic annotation; IMP mutant phenotype

Genes annotated directly (2):
- PAFAH1B1 (platelet activating factor acetylhydrolase 1b regulatory subunit 1): involved in, IEA
- MAP4 (microtubule associated protein 4): acts upstream of or within, IMP PMID:21822276
